Organism: Homo sapiens
Source: Biocyc, Enrichment Map gene sets

Genes (21):
ANPEP, GGT5, GSTA1, GSTA2, GSTA3, GSTA4, GSTA5, GSTK1, GSTM1, GSTM2, GSTM3, GSTM5, GSTO2, GSTP1, GSTT1, GSTT2, GSTZ1, MGST1, MGST2, MGST3, NAT8

Pathway: glutathione-mediated detoxification I
Identifier: PWY-4061
